Organism: Rattus norvegicus
Source: Reactome, Enrichment Map gene sets
Note: members projected from human orthologs

Genes (93):
Ubbl1 Nfkbia Ikbkg Irf3 Ppp2cb Mapk9 Ticam1 Map2k3 Ripk3 Map2k6 Hmgb1 Cd14 Mapk11 Vrk3 Ubb Ripk2 Sarm1 LOC134483981 Mapk1 Rps6ka3 Fadd Rela Mapk8 Ube2d2 Nlrx1
Hmgb1l2 Ppp2r1a Tab3 Ube2v1l1 Rps6ka1 Jun Mapkapk3 S100b Dusp3 Nod1 Atf1 Tlr4 Nlrc5 Nod2 Ager Ppp2r1b Irak1 Ikbkb Fos Irf7 Dusp4 Birc3 Dusp6 Rps27a Rps6ka5
Usp14 Casp8 Ubc Usp18 Rps6ka2 Mapk7 Mapkapk2 Mapk10 Tab1 N4bp1 Traf3 Nkiras2 Birc2 Traf2 Nfkbib Hmgb1l1 Map3k7 Nkiras1 Optn Mapk14 Ptpn11 Ppp2r5d Chuk Tbk1 Map2k7
App Nfkb2 Irak2 Dusp7 Traf6 Lrrc14 Ube2d1 Ube2d3 Ikbke Ticam2 Ppp2ca Mapk3 Ripk1 Tank Tab2 Atf2 Ly96 Map2k4

Pathway: MyD88-independent TLR4 cascade
Identifier: 10184559
